Gene list: Aarskog-Scott syndrome
Species: Homo sapiens
Database: Enrichr library Jensen DISEASES
Set type: genes associated with a disease
Resource: http://diseases.jensenlab.org/

Genes (11):
BTRC CDC42 FAM120C FARP2 FGD1 FGD3 FGD4 FGD5 MCF2 PHF8 PLEK
